Organism: Caenorhabditis elegans
Source: Gene Ontology annotations
Aspect: biological process
Evidence codes: IMP mutant phenotype

Genes annotated directly (1):
- acdh-11 (Acyl-CoA dehydrogenase family member 11): involved in, IMP PMID:25981666

GO term: adaptive thermogenesis
The regulated production of heat in response to short term environmental changes, such as stress, diet or reduced temperature.
Identifier: GO:1990845
Parent terms: is a temperature homeostasis
